Organism: Rattus norvegicus
Source: Rat Genome Database disease ontology annotations
Evidence codes: ISO sequence orthology

Genes annotated directly (2):
- Mars2 (methionyl-tRNA synthetase 2, mitochondrial): ISO from CTD; ISO from OMIM; ISO from ClinVar PMID:25741868
- Sacs (sacsin molecular chaperone): ISO from ClinVar PMID:20876471

Disease: spastic ataxia 3
A spastic ataxia that is characterized by cerebellar ataxia, spasticity, hyperreflexia, urinary urgency and dysarthria, has material basis in homozygous or compound heterozygous complex genomic rearrangements involving the MARS2 gene on chromosome 2q33.
Identifier: DOID:0050942
Synonyms: ARSAL; autosomal recessive spastic ataxia; Autosomal Recessive Spastic Ataxia With Leukoencephalopathy; spastic ataxia 3, autosomal recessive; SPAX3
Parent terms: is a autosomal recessive disease; is a spastic ataxia; is a hereditary spastic paraplegia; is a Leukoencephalopathies
